Organism: Sus scrofa
Source: Gene Ontology annotations
Aspect: biological process
Evidence codes: IBA biological aspect of ancestor; IEA electronic annotation; ISS sequence or structural similarity

Genes annotated directly (2):
- ADCYAP1 (adenylate cyclase activating polypeptide 1): involved in, IEA; ISS
- RGS14 (regulator of G protein signaling 14): involved in, IEA; IBA

Genes annotated directly: involved in, IEA (14):
PDC, RAMP2, RGS11, RGS6, RGS10, RGS9, RAMP3, RAMP1, TULP3, FRMPD1, PDCL, GPR158, RGS7, ARRB1

Genes annotated directly: involved in, IBA (7):
- A0A5G2R2A0
- GIT1 (GIT ArfGAP 1)
- GIT2 (GIT ArfGAP 2)
- KCTD12 (potassium channel tetramerization domain containing 12)
- KCTD16 (potassium channel tetramerization domain containing 16)
- KCTD8 (potassium channel tetramerization domain containing 8)
- RGS12 (regulator of G protein signaling 12)

Genes annotated directly: involved in, IBA; IEA (4):
USP20, USP33, ZDHHC3, ZDHHC7

Further genes annotated to more specific terms (74):
- PDE2A (phosphodiesterase 2A)
- RGS2 (regulator of G protein signaling 2)
- GSK3A (glycogen synthase kinase 3 alpha)
- KLK6 (kallikrein related peptidase 6)
- RLN3 (relaxin 3)
- RGS16 (regulator of G protein signaling 16)
- ADA (adenosine deaminase)
- CAMK2A (calcium/calmodulin dependent protein kinase II alpha)
- PDE3A (phosphodiesterase 3A)
- SLC24A1 (solute carrier family 24 member 1)
- RPGRIP1L (RPGRIP1 like)
- CAV2 (caveolin 2)
- RGS1 (regulator of G protein signaling 1)
- RGS19 (regulator of G protein signaling 19)
- SAG (S-antigen visual arrestin)
- RACK1 (receptor for activated C kinase 1)
- MGRN1 (mahogunin ring finger 1)
- F2 (coagulation factor II, thrombin)
- PHB1 (prohibitin 1)
- BECN2 (beclin 2)
- GUCY2D (guanylate cyclase 2D, retinal)
- PADI2 (peptidyl arginine deiminase 2)
- MGLL (monoglyceride lipase)
- TREM2 (triggering receptor expressed on myeloid cells 2)
- GPRASP1
- ARR3 (arrestin 3)
- SNCA (synuclein alpha)
- ATP2B4 (ATPase plasma membrane Ca2+ transporting 4)
- UBQLN2 (ubiquilin 2)
- C3 (complement C3)
- CXCL8 (C-X-C motif chemokine ligand 8)
- PDE6H (phosphodiesterase 6H)
- ADM (adrenomedullin)
- LRRK2 (leucine rich repeat kinase 2)
- CRY1 (cryptochrome circadian regulator 1)
- ACP3 (acid phosphatase 3)
- KLK5 (kallikrein related peptidase 5)
- ROBO1 (roundabout guidance receptor 1)
- ACKR5 (atypical chemokine receptor 5)
- GPER1
- SERPINE1 (serpin family E member 1)
- APLNR (apelin receptor)
- ARRB2 (arrestin beta 2)
- GAS2L2 (growth arrest specific 2 like 2)
- DRD3 (dopamine receptor D3)
- RGS5 (regulator of G protein signaling 5)
- APLN (apelin)
- AGRP (agouti related neuropeptide)
- PDE6G (phosphodiesterase 6G)
- SH2B3 (SH2B adaptor protein 3)
- SLIT2 (slit guidance ligand 2)
- ADRB2 (adrenoceptor beta 2)
- RGS4 (regulator of G protein signaling 4)
- RGS21 (regulator of G protein signaling 21)
- GRK2
- PPP1R9B (protein phosphatase 1 regulatory subunit 9B)
- GRP (gastrin releasing peptide)
- PRKCA (protein kinase C alpha)
- APLP1 (amyloid beta precursor like protein 1)
- RGS8 (regulator of G protein signaling 8)
- CRTC3 (CREB regulated transcription coactivator 3)
- RGS17 (regulator of G protein signaling 17)
- GRK1
- RGS18 (regulator of G protein signaling 18)
- GRK7
- POMC (proopiomelanocortin)
- GRK3
- ASIP (agouti signaling protein)
- MRAP (melanocortin 2 receptor accessory protein)
- INPP5A (inositol polyphosphate-5-phosphatase A)
- RGS13 (regulator of G protein signaling 13)
- SLIT3 (slit guidance ligand 3)
- VPS35 (VPS35 retromer complex component)
- PPP3CA (protein phosphatase 3 catalytic subunit alpha)

GO term: regulation of G protein-coupled receptor signaling pathway
Any process that modulates the frequency, rate or extent of G protein-coupled receptor signaling pathway.
Identifier: GO:0008277
Synonyms: regulation of G protein coupled receptor protein signaling pathway; regulation of G protein coupled receptor protein signalling pathway; regulation of G-protein coupled receptor protein signaling pathway; regulation of G-protein coupled receptor protein signalling pathway; regulation of G-protein-coupled receptor protein signalling pathway; regulation of GPCR protein signaling pathway
Parent terms: is a regulation of signal transduction
Regulates: regulates G protein-coupled receptor signaling pathway
Child terms with annotated genes: regulation of opsin-mediated signaling pathway (5); negative regulation of G protein-coupled receptor signaling pathway (48); positive regulation of G protein-coupled receptor signaling pathway (20); regulation of dopamine receptor signaling pathway (4); regulation of adenosine receptor signaling pathway (2); regulation of chemokine-mediated signaling pathway (7); regulation of thrombin-activated receptor signaling pathway (2); regulation of adenylate cyclase-inhibiting adrenergic receptor signaling pathway (1); regulation of adenylate cyclase-activating G protein-coupled receptor signaling pathway (12); regulation of angiotensin-activated signaling pathway (2); regulation of phospholipase C-activating G protein-coupled receptor signaling pathway (4); regulation of G protein-coupled receptor internalization (3); regulation of endocannabinoid signaling pathway (2); regulation of opioid receptor signaling pathway (1)
